# N-acetylglucosamine transport

Organism: Candida tropicalis MYA-3404
Source: Gene Ontology annotations
Aspect: biological process
Evidence codes: IEA electronic annotation

The directed movement of N-acetylglucosamine into, out of or within a cell, or between cells, by means of some agent such as a transporter or pore.

Genes annotated directly (1):
- NGT1 (Ngt1p): acts upstream of or within, IEA

Identifier: GO:0015764
Parent terms: is a carbohydrate derivative transport
